Valproic Acid Metabolism Pathway
Rattus norvegicus, SMPDB, Enrichment Map gene sets

Identifier: SMP0000635
Note: members projected from human orthologs

Genes (10):
- Hadha (hydroxyacyl-CoA dehydrogenase trifunctional multienzyme complex subunit alpha)
- Cyp2c11 (cytochrome P450, subfamily 2, polypeptide 11)
- Acadsb (acyl-CoA dehydrogenase, short/branched chain)
- Ehhadh (enoyl-CoA hydratase and 3-hydroxyacyl CoA dehydrogenase)
- Cyp2b2 (cytochrome P450, family 2, subfamily b, polypeptide 2)
- Ugt1a2 (UDP glucuronosyltransferase 1 family, polypeptide A2)
- Hsd17b10 (hydroxysteroid (17-beta) dehydrogenase 10)
- Ivd (isovaleryl-CoA dehydrogenase)
- Hadhb (hydroxyacyl-CoA dehydrogenase trifunctional multienzyme complex subunit beta)
- Cyp2a3 (cytochrome P450, family 2, subfamily a, polypeptide 3)
